primary ciliary dyskinesia 28
Mus musculus, Alliance of Genome Resources disease annotations

A primary ciliary dyskinesia that is characterized by autosomal recessive inheritance with outer and inner dynein arm defect, recurrent upper and lower airway disease, bronchiectasis, and decreased fertility and has material basis in homozygous or compound heterozygous mutation in the SPAG1 gene on chromosome 8q22.

Identifier: DOID:0110607
Synonyms: CILD28; primary ciliary dyskinesia 28 with or without situs inversus; SPAG1-RELATED DISORDERS
Parent terms: is a primary ciliary dyskinesia
Evidence codes: IEA electronic annotation

Associated genes (1):
- Spag1 (sperm associated antigen 1): implicated via orthology, IEA based on SPAG1 (Hsa)
